# skeletal muscle cell differentiation

Organism: Homo sapiens
Source: Harmonizome dataset GO Biological Process Annotations 2025
Set type: biological process
Association: gene-biological process associations from curated gene annotations
Measurement: association by literature curation

The process in which a relatively unspecialized cell acquires specialized features of a skeletal muscle cell, a somatic cell located in skeletal muscle. (Gene Ontology, GO_0035914)

Genes (12):
- EGR2 (early growth response 2)
- KLHL40 (kelch like family member 40)
- KLHL41 (kelch like family member 41)
- LEMD2 (LEM domain nuclear envelope protein 2)
- MEGF10 (multiple EGF like domains 10)
- MYF5 (myogenic factor 5)
- MYF6 (myogenic factor 6)
- MYLK2 (myosin light chain kinase 2)
- MYOD1 (myogenic differentiation 1)
- MYOG (myogenin)
- PAX7 (paired box 7)
- SIX4 (SIX homeobox 4)

Link: http://amigo.geneontology.org/amigo/term/GO:0035914
